Organism: Mus musculus
Source: miEAA, GO Annotations indirect mature

microRNAs (9):
- mmu-miR-124-3p
- mmu-miR-145b
- mmu-miR-146a-5p
- mmu-miR-181a-5p
- mmu-miR-200b-3p
- mmu-miR-27a-3p
- mmu-miR-27b-3p
- mmu-miR-3473c
- mmu-miR-7b-5p

microRNA set: LBD domain binding (GO:0050693)
